Gene list: HP_HYPOLIPIDEMIA
Species: Homo sapiens
Database: MSigDB 2026.2.Hs, Human Phenotype Ontology
Description: Hypolipidemia. The concentration of lipid in the blood circulation is below the lower limit of normal. []
Exact source: HP:0045014

Members (8):
- CCT5 (chaperonin containing TCP1 subunit 5)
- NGLY1 (N-glycanase 1)
- APOC3 (apolipoprotein C3)
- SAR1B (secretion associated Ras related GTPase 1B)
- PCYT1A (phosphate cytidylyltransferase 1A, choline)
- MTTP (microsomal triglyceride transfer protein)
- ANGPTL3 (angiopoietin like 3)
- GALNT2 (polypeptide N-acetylgalactosaminyltransferase 2)
